Organism: Homo sapiens
Source: ChEA3 tissue library, adipose
Content: genes co-expressed with the factor in samples of this tissue

Co-expressed genes (300):
PLD2 MLLT6 TTLL3 NXF1 RGL2 HDAC7 PTPN18 JMJD7-PLA2G4B ARHGAP27 ARHGEF1 ACIN1 IKBKB SH2B1 CCNL2 PBX2 NLRP1 CPSF7 ABTB1 APBB3 LENG8 GABBR1 GIGYF1 ATG16L2 TTC31 SF1
ZNF862 CBX7 DENND4B PXN PLCB2 CDK5RAP3 IFFO1 CRTC2 CTDSP2 ATF6B MBD6 INO80E ZMIZ2 STING1 LPCAT4 TAF1C NBEAL2 ALS2CL CSNK1D SORBS3 TNFAIP2 CENPT KAT2A NSUN5P1 SNRNP70
RAPGEF3 TRIP10 MYO15B UBA7 ENGASE TNFRSF14 ECE1 TTYH2 FCHSD1 TMEM94 CLK2 FAM193B AKAP17A HLA-E TBCD TBC1D17 MAN2C1 EVL RASGRP2 TMEM109 RIPK3 SUN1 ZNF276 MAN2A2 HDAC6
RP4-800G7.2 TRAF1 FAM229A ARRDC2 PILRB HGSNAT PHC1 ARHGAP4 ADCY4 RP5-966M1.6 GRK2 SLC44A2 CTDSP1 ANXA11 MTMR9LP ADD1 FAM156A STX16 CYTH1 GDPD3 DCST2 INTS3 VAMP1 ACCS NFE2L1
SH3GLB2 KHNYN EHBP1L1 TUBGCP6 LMBR1L PLCG1 LY6G5B ZNF783 POU6F1 NOTCH4 ASLP1 PAN2 NUCB1 LPAR2 CHKB SRRT AC255361.1 MINK1 LSP1 WAS PLVAP STRADA SEC31B FGFR1 OXER1
TMEM198B TEX261 BTN3A1 ARAP3 RP13-104F24.1 SIDT2 TTC7A SLC35E2B PDE4A MFNG ARHGEF15 PRR14 SCARF1 SYVN1 PHF1 NEIL1 BRD2 MKNK1 PIGG AP1G2 LCAT TNS2 TPCN1 POU5F1P3 CD37
MBD1 CD74 GORASP1 SF3A1 SEMA3G PKN3 CIZ1 MAPK3 ZNF251 GOLGA8A FAM78A CDK9 GNAI2 TAP2 STARD3 CYBC1 SLC25A29 GRK5 ARHGAP33 FLOT2 HECTD3 WASH2P ZNF76 ZDHHC18 PBXIP1
BTNL9 CAMTA2 ABCC5 GDI1 FHIP1B MYO1C FHIP2B PNPLA7 ARHGAP17 MZF1 CD4 RASSF1 PEAR1 PML PPIL2 NISCH SAP25 RBM6 TSSK3 MUM1 PARVG AHSA2P PRKD2 TMUB2 ADGRG1
LIMS2 RP11-927P21.5 FYN TMEM63A VSIR NRBP2 GGA3 TAGLN2 PHLDB1 KCNAB2 ILF3 RNF31 NPIPA1 SLC9A8 NPEPL1 ESAM MED15 MMRN2 TNFSF13 MAU2 FMNL1 SIRPA EML3 NDRG1 CNTROB
ABR HSF4 CAVIN1 DENND1C TNFRSF1B SIN3B RAPGEF1 PPT2 CD34 MAP3K6 MT-ND2 PER1 NPIPB3 CDK10 CAPN11 TBC1D9B EZH1 WDR91 CLU C15orf62 ARHGAP45 CDH24 AC093162.5 RALGDS CDK11A
CDK11B PRELP LGI4 USP21 HCLS1 MAPK8IP3 SUGP2 ARRB2 CIRBP PRMT2 RXRB SSH3 TMEM43 COLQ ACSS1 TMC8 HVCN1 TINAGL1 TYK2 SSBP3 IL18BP KDM2A RSRP1 SOX13 DDX11
FOXO4 SUPT5H PLA2G6 EXOC3 MLXIP DEF6 NPIPB5 STAT5B ANGPTL2 BTN2A1 PHF2 TIE1 BAZ2A BCAM PRPF6 CDH5 GNB1 WASH6P IL17RE WWP2 IQSEC1 NRROS ZFP36L2 LZTR1 DOK3

Transcription factor: STAT6 (signal transducer and activator of transcription 6)
